Organism: Homo sapiens
Source: Enrichr library Rummagene signatures
Set type: gene sets mined from supplementary tables of open-access papers
Resource: https://rummagene.com/

Labelled down (277):
CREB5, CCT5, ICOSLG, HNRNPH2, ZCCHC7, PSMD2, PPIL1, TUBB2B, CFAP36, RAP1GDS1, DDX51, ADAMTS7, RAB11B, NPM3, BNC2, SACS, HNRNPA1L2, PAICS, SEC22B, HNRNPM, CPSF6, SLC27A3, NUP205, NECTIN4, CRNKL1,
CTNND1, CNOT1, TKT, BCLAF1, ARID3A, PPIL3, ANP32E, CSNK1G1, CFDP1, SRGAP1, HNRNPDL, BOP1, SPDL1, CHTF18, SFPQ, ADH1B, KIDINS220, CDK8, ING4, MED27, LEO1, CSTF2, RCC2, ALYREF, SET,
NCAPD2, EBF3, TRIQK, CSRNP3, GNG5, CD48, ACLY, DSTN, XRCC6, TERB1, MGA, DDX27, CNN2, ODF2, EGFR, RNMT, RNF24, RBM19, PPP1R14B, HYOU1, ARHGAP35, SEC23A, SORCS1, NEO1, PYGL,
LRRC1, ANKRD13A, PAFAH1B2, KIF18A, LGI2, ILF2, DDX10, ILKAP, TXNDC12, DHX38, PTPRS, XPO7, B9D1, THOC1, NCOR2, LIPA, RBMX, SLC13A3, NOTCH2, LRRTM3, MDK, EPB41L1, PUS1, KAZN, POLR1C,
FBXL7, TAX1BP3, NKX6-1, PDGFRA, ADH1A, ARHGDIB, DROSHA, LIG3, SPOCK2, SMARCE1, CD80, DDX5, HNRNPA1, PDIA5, ADH1C, RNF115, IRAG2, SEC11A, TBCK, PSMC3IP, TUBA3D, SCAMP5, MARF1, HNRNPH3, BSN,
TDRP, DYNC1I2, NUP133, BRMS1L, HCN2, GNG5B, DDOST, CELF2, PMVK, SMC3, KDELR3, ABI2, RNASEL, KATNA1, GABPB2, THOC5, LASP1, POLA1, CNOT8, GPATCH2, YTHDF1, CCDC171, TTC27, CEBPZ, MICALL1,
YWHAB, SH3PXD2A, NUDC, TUBB4B, UBE2O, GRB2, SAE1, GAS2L1, RGS10, TUBA3C, GRIA3, ACTR2, SNRPD2, MOGAT1, DYNLT1, CEP131, RDH10, PSTK, KIF23, DYNC2I2, SQLE, RPS6KB1, CTU2, RAP2C, TLR4,
OTULINL, LMNB1, POMT2, FGFR2, GRAP, SNRPGP15, NSG2, SF3B3, TOP2A, URB1, GNG2, WDR47, SMARCB1, ALG8, PAPOLA, HECW2, OTUB1, SNRPG, TNMD, SETSIP, NCAPG, TTL, KIF26B, PCDH8, SHISAL1,
SLC9A6, SBF1, CTXN1, ANKRD17, P4HB, CBX5, IPO9, WTIP, TAF15, ATP7A, RNF26, ZFAND2A, TARDBP, WDHD1, ARG2, GLT8D2, TMEM132A, HNRNPA1L3, AKR1D1, LRP6, ATP11B, GATAD2B, THOC3, RUVBL1, TIMELESS,
ANGPT1, HMG20B, PHC3, TMOD2, TUBA1B, GRAPL, LARP7, EXOSC7, RAP2B, NPM1, OSCP1, KIF21B, ANAPC1, SSRP1, RAD54L2, HMGB3, NCOA6, U2AF1, CPD, SARNP, SRSF1, KPNA2, PSPC1, ORC4, NEFL,
HDAC2, KCNMB4, STT3A, HPF1, SRRM1, HMGB1, TESC, FBP1, SRP14, ZFPM1, JAM3, RSPH3, CHODL, NCAPH2, CCNB2, MAT1A, ERI3, RUVBL2, GUSB, PUM1, ADAM10, SPTBN1, PRSS12, ADORA1, NONO,
ERLIN2, ACTG1

Set: PMC9360417-Table 7.XLSX-hyper-down-Unnamed 1
Study: PMC9360417
